Organism: Drosophila melanogaster
Source: Alliance of Genome Resources curated wild-type expression

Genes expressed here (2):
- dsx (doublesex): (adult stage, in situ reporter) PMID:27855059; (adult stage, in situ reporter) PMID:33508219; 2 more
- elav (embryonic lethal abnormal vision): (adult stage, in situ reporter) PMID:27855059

Structure: adult doublesex SN (male) neuron
Doublesex-expressing neuron of the male that is found medially in the subesophageal ganglion (gnathal ganglion). There is one of these cells per hemisphere (Rideout et al., 2010). It is activated by the presence of females, but not males (Takayanagi-Kiya and Kiya, 2019).
Identifier: FBbt:00047355
Synonyms: doublesex-expressing Subesophageal Neuron (male); dsx-expressing Subesophageal Neuron (male); dsx-SN (male)
Parent terms: is a adult doublesex SN neuron; part of male organism
